Organism: Homo sapiens
Source: DisGeNET, all sources
Class: Neoplastic Process

Score 0.3 or more (47):
- CTNNB1 (catenin beta 1)
- DAPK1 (death associated protein kinase 1)
- JAG1 (jagged canonical Notch ligand 1)
- AQP1 (aquaporin 1 (Colton blood group))
- CCND1 (cyclin D1)
- CDH1 (cadherin 1)
- VCAN (versican)
- MARK2 (microtubule affinity regulating kinase 2)
- EN1 (engrailed homeobox 1)
- FANCA (FA complementation group A)
- FAT1 (FAT atypical cadherin 1)
- GAS2 (growth arrest specific 2)
- GAS6 (growth arrest specific 6)
- GUCY1A1 (guanylate cyclase 1 soluble subunit alpha 1)
- IGFBP2 (insulin like growth factor binding protein 2)
- ITGB4 (integrin subunit beta 4)
- KRT5 (keratin 5)
- KRT15 (keratin 15)
- MARCKS (myristoylated alanine rich protein kinase C substrate)
- PDZK1 (PDZ domain containing 1)
- SERPINF1 (serpin family F member 1)
- PRKD1 (protein kinase D1)
- PYGB (glycogen phosphorylase B)
- ST3GAL4 (ST3 beta-galactoside alpha-2,3-sialyltransferase 4)
- SON (SON DNA and RNA binding protein)
- SOX4 (SRY-box transcription factor 4)
- SOX11 (SRY-box transcription factor 11)
- TOP2A (DNA topoisomerase II alpha)
- HOMER3 (homer scaffold protein 3)
- ESPL1 (extra spindle pole bodies like 1, separase)
- SPEN (spen family transcriptional repressor)
- MLC1 (modulator of VRAC current 1)
- RBFOX2 (RNA binding fox-1 homolog 2)
- ZIM2 (zinc finger imprinted 2)
- PCSK1N (proprotein convertase subtilisin/kexin type 1 inhibitor)
- IRX4 (iroquois homeobox 4)
- ISYNA1 (inositol-3-phosphate synthase 1)
- DTL (denticleless E3 ubiquitin protein ligase adapter)
- GINS2 (GINS complex subunit 2)
- BCL11A (BCL11 transcription factor A)
- STAG3L1 (STAG3 cohesin complex component like 1 (pseudogene))
- MIER2 (MIER family member 2)
- SLC24A3 (solute carrier family 24 member 3)
- EFHD1 (EF-hand domain family member D1)
- WNT5B (Wnt family member 5B)
- NETO2 (neuropilin and tolloid like 2)
- ASPM (assembly factor for spindle microtubules)

Score 0.1 to 0.3 (4):
- MSH6 (mutS homolog 6)
- MLH1 (mutL homolog 1)
- MSH2 (mutS homolog 2)
- PLAG1 (PLAG1 zinc finger)

Score below 0.1, mostly text-mined (65):
ETV6, NTRK3, ERBB2, TP53, BCL2, AKT1, ALCAM, ALDH3A1, ATF1, BAGE, BAX, BRAF, CD6, CDKN2A, CCR7, NQO1, ENG, EWSR1, FHIT, FOLH1, GAGE1, GAGE4, GAGE5, HGF, HIF1A,
KRT7, LEP, LGALS3, SMAD4, MAGEA3, MDM2, MUC3A, MUC5AC, MUC6, MYB, NOTCH4, NTRK1, PCNA, PGR, PIK3CA, PPARG, PTEN, PTGS2, RPE65, CCL19, SDC1, SOX10, STAT3, TPM3, UVRAG,
CXCR4, TP63, PDLIM7, STAG2, CKAP4, RASSF1, LEF1, WWOX, KRT20, DDX43, ACKR3, MUC3B, MUC17, LIAT1, LINC01194

Disease: Salivary Gland Neoplasms
UMLS: C0036095
